# primary ovarian insufficiency 1

Organism: Homo sapiens
Source: Rat Genome Database disease ontology annotations
Evidence codes: IAGP association of genotype and phenotype; ISO sequence orthology

A primary ovarian insufficiency that has material basis in premutations in the FMR1 gene on chromosome Xq27.3, within a region defined as POF1 (Xq26-q28).

Genes annotated directly (2):
- FMR1 (fragile X messenger ribonucleoprotein 1): IAGP from OMIM; IAGP from ClinVar PMID:25741868; ISO PMID:22470123
- MCM9 (minichromosome maintenance 9 homologous recombination repair factor): IAGP from ClinVar; IAGP from ClinVar PMID:25741868

Identifier: DOID:0080857
Synonyms: FMR1-related primary ovarian insufficiency; fragile X-associated primary ovarian insufficiency; Fragile X Premature Ovarian Failure; POF1; premature ovarian failure 1
Parent terms: is a X-linked monogenic disease; is a primary ovarian insufficiency
